Gene set: PMC7940623-41467 2021 21725 MOESM11 ESM.xlsx-Extended Data Table 9 regulons-JUNB Extended JUNB
Species: Homo sapiens
Database: Enrichr library Rummagene transcription factors
Study: PMC7940623
Set type: gene sets mined from supplementary tables of open-access papers
Resource: https://rummagene.com/

Genes (74):
- ZFP36 (ZFP36 zinc finger CCCH-type)
- GADD45B (growth arrest and DNA damage inducible beta)
- PLEKHA4 (pleckstrin homology domain containing A4)
- ST3GAL4 (ST3 beta-galactoside alpha-2,3-sialyltransferase 4)
- SPARC (secreted protein acidic and cysteine rich)
- COL1A1 (collagen type I alpha 1 chain)
- CALD1 (caldesmon 1)
- HYAL1 (hyaluronidase 1)
- VIM (vimentin)
- ZC3H10 (zinc finger CCCH-type containing 10)
- ZFP36L1 (ZFP36 like 1 zinc finger CCCH-type)
- TCP11L2 (t-complex 11 like 2)
- FOS (Fos proto-oncogene, AP-1 transcription factor subunit)
- RAMP2 (receptor activity modifying protein 2)
- DHH (desert hedgehog signaling molecule)
- CSRNP1 (cysteine and serine rich nuclear protein 1)
- NUP133 (nucleoporin 133)
- P3H1 (prolyl 3-hydroxylase 1)
- NDRG1 (N-myc downstream regulated 1)
- CTNNAL1 (catenin alpha like 1)
- FOSB (FosB proto-oncogene, AP-1 transcription factor subunit)
- IDH2 (isocitrate dehydrogenase (NADP(+)) 2)
- COL1A2 (collagen type I alpha 2 chain)
- NR4A1 (nuclear receptor subfamily 4 group A member 1)
- SLC2A1 (solute carrier family 2 member 1)
- EVA1B (eva-1 homolog B)
- RAB40B (RAB40B, member RAS oncogene family)
- DENND2A (DENN domain containing 2A)
- OAF (out at first homolog)
- PPP1R14C (protein phosphatase 1 regulatory inhibitor subunit 14C)
- PRSS35 (serine protease 35)
- ARL5B (ARF like GTPase 5B)
- SEMA3B (semaphorin 3B)
- PTPN13 (protein tyrosine phosphatase non-receptor type 13)
- METRN (meteorin, glial cell differentiation regulator)
- COL16A1 (collagen type XVI alpha 1 chain)
- NOTCH1 (notch receptor 1)
- EPAS1 (endothelial PAS domain protein 1)
- RGCC (regulator of cell cycle)
- METRNL (meteorin like, glial cell differentiation regulator)
- JUNB (JunB proto-oncogene, AP-1 transcription factor subunit)
- DAAM2 (dishevelled associated activator of morphogenesis 2)
- PPP1R15A (protein phosphatase 1 regulatory subunit 15A)
- PDLIM4 (PDZ and LIM domain 4)
- MPZ (myelin protein zero)
- DUSP1 (dual specificity phosphatase 1)
- SERTAD1 (SERTA domain containing 1)
- GAS7 (growth arrest specific 7)
- EGR1 (early growth response 1)
- GPM6B (glycoprotein M6B)
- NR4A2 (nuclear receptor subfamily 4 group A member 2)
- RHBDF1 (rhomboid 5 homolog 1)
- IRF1 (interferon regulatory factor 1)
- JUN (Jun proto-oncogene, AP-1 transcription factor subunit)
- SDC2 (syndecan 2)
- DMD (dystrophin)
- CBX4 (chromobox 4)
- RAB40A (RAB40A, member RAS oncogene family)
- TPP1 (tripeptidyl peptidase 1)
- MAFF (MAF bZIP transcription factor F)
- RAB40AL (RAB40A like)
- ABHD4 (abhydrolase domain containing 4, N-acyl phospholipase B)
- TJAP1 (tight junction associated protein 1)
- KCNN4 (potassium calcium-activated channel subfamily N member 4)
- CCND2 (cyclin D2)
- FRAT2 (FRAT regulator of Wnt signaling pathway 2)
- SYNJ2 (synaptojanin 2)
- INSC (INSC spindle orientation adaptor protein)
- CADM4 (cell adhesion molecule 4)
- ATF3 (activating transcription factor 3)
- GSN (gelsolin)
- FBLN2 (fibulin 2)
- IGFBP4 (insulin like growth factor binding protein 4)
- LAMC1 (laminin subunit gamma 1)
